Gene signatures from one study
Organism: Homo sapiens
Source: MSigDB 2026.2.Hs, chemical and genetic perturbations
Publication: Vicent S et al., PMID 18381434
Datasets: GSE10096

Bone is a frequent target of lung cancer metastasis, which is associated with significant morbidity and a dismal prognosis. To identify and functionally characterize genes involved in the mechanisms of osseous metastasis, we developed a murine lung cancer model. Comparative transcriptomic analysis identified genes encoding signaling molecules (such as TCF4 and PRKD3) and cell anchorage-related proteins (MCAM and SUSD5), some of which were basally modulated by transforming growth factor-beta (TGF-beta) in tumor cells and in conditions mimicking tumor-stromal interactions. Triple gene combinations induced not only high osteoclastogenic activity but also a marked enhancement of global metalloproteolytic activities in vitro. These effects were strongly associated with robust bone colonization in vivo, whereas this gene subset was ineffective in promoting local tumor growth and cell homing activity to bone. Interestingly, global inhibition of metalloproteolytic activities and simultaneous TGF-beta blockade in vivo led to increased survival and a remarkable attenuation of bone tumor burden and osteolytic metastasis. Thus, this metastatic gene signature mediates bone matrix degradation by a dual mechanism of induction of TGF-beta-dependent osteoclastogenic bone resorption and enhancement of stroma-dependent metalloproteolytic activities. Our findings suggest the cooperative contribution of host-derived and cell autonomous effects directed by a small subset of genes in mediating aggressive osseous colonization.

VICENT_METASTASIS_UP
The metastasis gene signature: genes up-regulated during metastasis of NSCLC (non-small cell lung carcinoma) tumors to bone. Source: Fig 2B.
14 genes: MICAL2, PAK3, SUSD5, PRKD3, MXRA7, SNAP25, THSD7A, ABCG2, QPCT, TAOK3, TCF4, CRYBG1, COCH, MCAM
